Sry-delta (Serendipity delta) (part 1 of 2)
Drosophila melanogaster, GTRD 18.06

Method: at least one ChIP-seq meta-cluster of the factor in the promoter, -1000 to +100 bp from the transcription start site

Bound genes (3655):
CR33221, CG32856, snoRNA:Psi18S-1086, CG2218, Prosbeta5, Sbp2, CG2186, Ptpa, asRNA:CR44989, RpL27, CG11970, CG17065, snoRNA:Psi28S-2562, Alg9, gro, FAM21, Caf1-180, Fancl, promL, nocte, CG9030, rod, ValRS-m, FBgn0086082, Tob,
nonA, Roc2, CG5446, Rbp1, kug, SsRbeta, sol, sced, Golgin97, Tailor, Mgat1, Non2, CG3226, Rtf1, fln, asRNA:CR44168, tsu, snoRNA:Psi18S-996, BORCS5, bic, row, Mi-2, CG45089, E(Pc), CG6094,
Uhg8, ND-20, del, SMC2, Atat, FBgn0029899, cact, RIOK1, Zyx, eIF2Bdelta, levy, mrj, LeuRS-m, tRNA:Trp-CCA-2-4, Prx2, CG5180, Cdc7, lncRNA:CR32582, Grip, CG6428, Pits, Chpf, Pif1B, Nf-YC, stck,
CG2889, HDAC3, SerT, CG15084, msk, Cisd2, CG10470, Syx18, Yip1d1, lili, CG12909, CG32473, CG14795, Ccz1, pit, Art1, EndoGI, CG11035, GlcAT-I, Phs, sds22, psidin, lwr, Nadsyn, Snm1,
Ppox, CG3626, CG6324, CG7903, Rbcn-3A, RpS23, CG42258, bai, KLHL18, CstF50, nxf4, CG3358, Scsalpha1, GlnRS, RpS26, PCNA, baz, EDTP, Pcmt, CG30379, Dim1, CG3847, Gcn2, CG8478, CG4951,
RpL37-1, TTLL4B, CG18766, CG10026, Acadvl, Srp68, Mks1, alpha-Spec, qin, NaCP60E, CG5510, Cdc42, Dpit47, RpS20, Hsc70-3, Ns3, cyr, msb1l, SmD3, Lnk, CG5112, tRNA:Tyr-GTA-1-8, Brd8, CG11149, CG1998,
Klp31E, eIF4G2, CG31301, CG9018, ey, LTV1, Ctu2, Dus1, CHOp24, frtz, chico, Crag, Rph, CHES-1-like, CG11342, Galt, CG3558, CG2875, Nmt, GlcAT-S, Mapmodulin, lncRNA:CR44994, Kah, CG46309, CG1902,
tRNA:His-GTG-1-2, Mvl, eRF1, Sfxn2, CG5087, dgrn, Taf2, Cpsf160, CG15160, CG32590, Vamp7, GstO1, chic, pygo, CG12316, Nop60B, Sec20, snoRNA:SC35-a, CG14966, CG5885, CG8929, Ccdc85, lds, Mettl2, hep,
eIF1, Cyp6u1, Svil, l(2)k09848, roq, snoRNA:Psi18S-1295, CG7737, uzip, CG15771, CG33116, Spt-I, Mcm5, CG34133, RNF220, htk, CG15362, CG1677, CG5676, Gga, ATPsynE, Ice2, CG3609, cv, Usp15-31, CG10435,
Pask, fws, CG9662, CG8679, Mpc1, Ts, Tom7, tweek, asRNA:CR44843, asRNA:CR42871, trus, spin, CG34183, Socs44A, Pi4KIIIalpha, fmt, FBgn0260441, Vps53, Ptpmeg, CG4968, CG15387, yellow-f2, CG31431, CG7632, sip1,
Ank, CG15375, Cat, Cdk7, Oga, Tsr1, Jon65Ai, mRpS30, Spx, I-2, Debcl, mRF1, Xrcc2, CG46280, Gug, su(sable), asRNA:CR46107, lncRNA:CR44517, CG7133, Socs16D, CG2003, Dip-C, mahe, Cht11, spn-B,
Aladin, CG8097, MED7, CG3335, Chi, prg, Trmt112, wuho, CG31743, pcs, gw, RluA-2, Scm, XNP, myd, CG32195, Egm, l(3)73Ah, plum, IntS1, CG17221, CG2258, mir-3645, Pc, U4-U6-60K,
spri, Josd, Tsp97E, Tnks, CG14312, Pvr, CG32161, Ugalt, CCT3, CG6928, ifc, CG11180, wgn, ecd, Mgat2, THG, msl-2, dah, CG5916, Sirt7, CG6171, ZnT49B, CG2116, mthl2, CG2701,
snama, pug, MED8, Ifrd1, CG6340, ND-B12, lncRNA:CR43399, asRNA:CR45009, PolE2, kraken, Nf-YA, CG6833, Ac78C, CG5986, garz, AMPdeam, beta'COP, Brr2, mrt, TAF1C-like, AGO1, CG13192, CTCF, bbg, Vps16A,
Ogdh, mRpL49, CG2611, CG11125, Vps52, Tim17b, CG5004, Pih1D1, loj, Mnn1, mthl14, Sec8, His3.3B, CG6066, vas, gb, CG17271, pain, retm, CG3594, CG3437, RpS30, CG31109, asRNA:CR45008, CG13585,
CG33096, CG9776, Ire1, CG3634, CG11095, CG31064, lncRNA:CR44986, msl-3, CG13018, CG46311, CG5569, mei-38, CG30349, RluA-1, Idi, CG31886, sky, Gmap, Buffy, gdl-ORF39, sncRNA:204, Tsen2, sm, CG31789, pix,
Girdin, cmet, Wdr62, hpo, omd, BTBD9, CG1907, SamDC, CG16890, snRNA:U6:96Ac, lncRNA:CR43126, pre-mod(mdg4)-L, Idh3b, arx, CG14860, CG2765, MED9, CG3356, CG31145, Upf1, ghi, rho-7, Df31, eRF3, CG13005,
CG9485, Taf4, snoRNA:Psi28S-2949, mir-282, CG12236, CG12182, CG8414, CG7914, kel, eIF6, ntc, CG17260, CG5355, Hmgcl, CG3702, CG2926, THADA, CG8149, Polr3H, Cyt-c-p, Daxx, mir-4962, wdb, Hsp60A, Arl1,
Syt14, CG14194, CG4593, Jra, Ciz1, Tsp96F, Trc8, Nep7, CG11178, CG7849, CCT4, CG18130, Esyt2, CG13775, CG11885, bol, CG45069, Rad60, Arl5, Pdp, Jupiter, aPKC, CG31678, CG7841, Vha16-5,
CG1640, Kap-alpha3, FBgn0261014, HP1b, Mat1, bsf, CG2059, puf, CG6729, 128up, eIF4E1, Cyp310a1, Syx4, pre-mod(mdg4)-Y, Nct, mir-318, wrm2, Acbp1, Top2, CG3021, Acox57D-p, Atg9, Ctl2, rpk, Zfrp8,
Pex1, CG6325, ZAP3, Hat1, dmrt93B, CG14965, Bet3, p24-1, SH3PX1, CG5880, CG14286, eIF2alpha, Su(P), Sf3a1, CG42361, RpS25, CG45065, Zcchc7, CG30122, CG2004, FBgn0027885, CG11357, rho-5, Plap, CG6621,
spdi, prod, crp, RpL41, Pgant3, CG5805, CG8321, p, CG13373, stmA, RpS7, Kpc1, Cep135, CG13344, Pino, Csp, Grip75, CG31278, Nagk, Snapin, CG7029, kud, RhoGAPp190, CG42260, her,
CG5116, CG33672, Art4, eEF1alpha1, Sgt, mir-4981, Secp43, S2P, eIF2A, lncRNA:CR43883, osi, Tsp42Ee, Top3beta, oys, ND-39, Rpn12, Parg, CG17294, Sema1b, lncRNA:CR45939, CG32573, Set, CG34038, Spase25, Myb,
RpL22, Ziz, CG2685, alien, CR15345, TM9SF3, Rab18, DCP1, Atg8a, Polr2C, BicD, csw, Hpf1, Kat60, CG1074, mRpL35, CG8892, hyd, Gpdh3, CG12099, betaTub56D, CG16903, CG11076, Sumo, Nxf3,
CG1513, Spt20, Atg3, sncRNA:641, CG10479, chm, CG9346, Rev1, Taf7, CG6923, SkpA, CG10914, Coa8, Gfat2, Sptz, Catsup, Nab2, CG4806, Pde6, CG7101, Sur-8, CG2794, Uhg4, Mal-A5, CG5390,
swm, ATPsynbeta, smg, snoRNA:Me28S-A774a, Iswi, Abl, Brca2, BthD, CG33095, rdgA, spg, Tfb4, Fit1, endos, CG13784, brm, Vha13, snoRNA:Me28S-G2173, Det, Pfk, dlp, CG33679, CG7246, SmD2, Hs6st,
Mov10, RpS24, wac, Syx7, mir-308, CG15445, CG11267, Cul3, CG7878, mam, CG7565, CG4554, CycB, mRpL47, MED15, CG3156, jvl, Hrb87F, MRP, Lamtor3, Rai1, Upf2, CG32486, mu2, CG4622,
CG34174, ec, Nipped-B, Chro, CG9674, Hml, Prosap, lncRNA:CR43496, Usp7, Nnf1a, Mob4, Utx, Mitf, imd, Rox8, UbcE2M, Alg14, Tbc1d15-17, plu, CG2790, lost, asRNA:CR44850, FBgn0037744, CG6984, Vha16-1,
WASp, CG1407, CG7943, scaf6, Usp16-45, nod, nebu, CG8372, MESR4, Irc, Pnn, CG10353, alpha-Man-IIb, Dlish, ca, Gint3, flr, Ten-a, CG4338, Tnpo-SR, CG8531, Dredd, upSET, l(3)87Df, CG10631,
SmE, eIF4G1, eIF3f1, Mtpbeta, CG44774, Rpn5, Tpr2, exd, CG9067, RASSF8, CG12010, Slmap, scaRNA:MeU1b-A234, CaMKII, sle, CG5214, slo, FBgn0036660, BCL7-like, CG8003, Chchd2, Bap55, Rab40, CG9147, grau,
PIG-Wb, CG1636, Sms, Myo31DF, mir-982, CG3281, CG10165, CG3407, Neb-cGP, grsm, PGAP3, rdgC, CG5098, AP-1mu, CG9784, sowah, Osbp, pre-mod(mdg4)-AB, Aasdh, Pex10, robls54B, CG13671, CG12744, OtopLa, Atxn7,
Sf3a2, vls, cm, RNaseX25, ebo, Rpt6, CG8306, Spn, Lsm12a, CG9922, tko, Gdap2, Prp5, CG15930, Ciao1, Atpalpha, orb2, Etfb, Vps39, asRNA:CR43425, Shc, CG7139, CG3556, muc, CG7483,
Tbc1d8-9, CG30373, Rpn2, CG30096, Pect, PGRP-LD, CG4565, LSm1, blp, nonA-l, MTF-1, SppL, Atg12, Fem-1, Nmd3, Skp2, CG5065, eIF1A, CG1662, MED30, Ttd14, Lrp4, gcl, CG32533, yem,
Cerk, ncd, CG13919, CG3638, mars, RpL37A, Saf6, Rap1, CG33169, Glys, ast, Gmppb, CG8360, rnh1, vih, CtsB, Mcm7, Rbcn-3B, Mvb12, Rrp6, Dp, ppl, CG7724, CG8353, CG3430,
CG14220, YME1L, CG7326, CG9393, CG31125, CG8613, PolA2, Cadps, CG8944, CG6420, Noa36, yrt, CG15435, Nup35, raptor, Actbeta, Prp40, Top3alpha, Act42A, snoRNA:Me18S-C1096, CG10445, wek, Aatf, HPS1, sax,
CG3740, Pcif1, CG3308, Dh44, CG13806, pre-mod(mdg4)-V, Pde11, caz, CoRest, CG8388, lncRNA:CR45444, beg, CG45064, CG11248, CG7747, mir-995, CG34200, CG8617, enc, dhd, lncRNA:CR44536, lncRNA:CR45660, lncRNA:CR45643, Odj, CG15717,
Mps1, Nufip, CG2017, CG12112, hebe, CG7065, mRpL10, Spc25, CG8152, CG1492, Vlet, Rnf11, CG11927, CG6144, CG34203, qless, CG16972, Nlp, Amph, Bgb, RpL36, alphaCOP, ATP7, CG43342, mei-S332,
CG9902, CG15027, lectin-22C, cnc, CG12849, CG42588, Pex11ab, CG13603, vib, RhoGAP71E, tant, CG2972, tRNA:His-GTG-1-3, CG4586, CSN3, CG10646, slmo, sut1, mbc, dmt, CG32176, Cdk2, Gbeta76C, CG4829, lncRNA:CR32027,
Crk, rempA, IntS10, ATPsyngamma, CG32814, CG17625, Myt1, ash1, Helz, CG14803, rux, asRNA:CR45928, sbm, FBgn0035707, Sas10, Cmtr1, CG8043, TfIIEalpha, da, MAN1, mthl1, TfIIA-L, CG11123, CG4210, Ctr1A,
Plod, puc, Drsl6, CG17660, CG31998, Glo1, CG46281, mute, CG6230, CG33155, CG8389, Ephrin, sra, yki, Tgi, sip3, CG11857, hang, Su(Tpl), CG2852, tyn, zpg, CG12991, snRNP-U1-C, PpV,
ND-ASHI, snoRNA:Me18S-A469, CG1371, CG2246, abs, CG10098, Fas1, Sec24CD, lncRNA:CR43686, Nasp, CG4927, lncRNA:CR44092, Ufsp1, CG5664, tef, CG9215, cuff, Sgf29, tex, pn, CG14200, CG7006, GlcT, CG30414, CG11723,
fs(1)K10, CG14285, sta, Arpc2, CG9992, CG7166, Coa7, Vps13D, Oda, Poc1, Ptp10D, CG10194, CG13185, Uba3, Use1, Prosalpha6, r, Ir60e, CG17562, ssp2, Gprk2, CG7194, twz, AQP, Asciz,
rec, Cnb, CG6999, flfl, Hex-A, wake, CG32708, CG3038, asRNA:CR44690, CR45315, Elp4, Irbp18, CG31457, Sema2a, fwe, CG16989, spas, Patr-1, vimar, Xbp1, asRNA:CR42254, ssh, CG4627, CG6254, CG10038,
IPIP, pkaap, CG12851, RhoBTB, CG1888, ave, Ku80, RpS6, CG3726, PMCA, grp, CG17068, CG9917, wap, CG44001, DCAF12, CG1620, CG5021, CG2656, PIG-U, wda, Pgant7, CG17982, Grx5, TTLL4A,
AIMP3, CG33493, CG4896, FBgn0265434, unc-119, mbt, Arp3, Wdr59, CIAPIN1, CG12702, Bulli, CG11396, CG8206, B52, sno, TMEM216, mRpS28, polybromo, Hsp27, pch2, OstDelta, Reph, CG14435, sw, Phyhd1,
nero, Ing3, RpS19a, CG15715, kto, PI31, unc, CG18731, CBP, asRNA:CR44962, Prp8, asRNA:CR45305, l(3)psg2, CAH3, CG11413, Pif1, CG15011, FBgn0262511, CG4970, CG5726, Sptr, slv, Atg14, SC35, Set2,
CG14464, Not11, CG14314, Rnp4F, CG1840, MFS10, CG4558, mir-4918, CG5199, pre-mod(mdg4)-Z, mTor, RpL34b, CG10068, ck, Rab10, CG1637, CG6204, RpL27A, CG10055, RhoGAP93B, pho, kkv, PIG-F, CG2694, tay,
kek4, Als2, Cul4, CG1663, sws, Anp, par-6, trx, CG5359, Nup160, Cpes, Sting, Fhos, mib1, ScpX, CG6791, FBgn0263740, Fer1HCH, CG8176, CG7881, Tsp42Eg, RpL31, CG6761, LPCAT, pyd,
Orai, tgo, qm, lncRNA:CR45670, Polr2M, scrib, PIG-C, CngA, MED26, Drp1, Krn, Sec61alpha, bark, Rab3-GAP, Pabp2, asRNA:CR44368, corolla, RpS15Aa, trsn, betaCOP, Tgt, DAAM, mnb, RhoGAP68F, CG1965,
CG14561, RpL28, Rab21, CG34056, Alp12, CG31510, CG12783, Br140, rut, Mrtf, CG8188, Mms19, Trpm, CG32091, CG9300, CG14414, CG18048, CG5346, CG32115, CG3902, Idh, chb, arm, Ice1, ReepA,
Sf3b6, CR44383, PolE4, ATPsynF, CG6294, Ptpmeg2, Uba5, DUBAI, CysRS, Rab14, nclb, tRNA:Met-CAT-1-2, KdelR, CG14710, Rpt1, CG31381, MED28, Rca1, MCU, HIPP1, CG5273, Nt5c, CG32808, Evi5, CG34132,
Nak, CG10467, CHMP2B, Arl4, Tpst, sktl, Cdk4, strat, ox, z, CG2887, Cbp20, mip130, Txl, CG6664, CG11597, spi, Klp10A, B4, CG11583, Adck1, chk, cnn, Charon, Phf7,
emb, Zip99C, mRpL13, FBgn0267727, Hmt4-20, CCT6, osa, CG1486, krimp, drosha, Npl4, xit, MESR6, Blos1, asrij, CycG, Clbn, Adk2, botv, CG12081, Galphai, ND-PDSW, Nf-YB, Agpat2, Trxr1,
Prp39, lncRNA:CR43765, Diap1, mir-4911, lncRNA:CR44172, CG7272, NSD, AP-2sigma, Bro, UQCR-11, sesB, snoRNA:291, Coq6, apolpp, l(1)G0020, GatC, fz3, Taf10b, sbr, CG10139, CG7920, bcn92, CG10874, Nph, TM9SF2,
CG17597, CG43191, CG17726, Nadk1b, MED21, Nin, lncRNA:CR45187, sfl, Ubc6, lncRNA:CR45277, CG33228, CG14223, dikar, Ptip, cav, okr, Pten, CG4119, CG8173, S, hfw, eIF3k, CG11839, ubl, for,
Clp, feo, CG11737, Sulf1, kin17, mre11, CR43158, bs, BubR1, CG14645, vers, Klp64D, CG9004, Hs2st, CG31776, Alg3, EloB, snoRNA:Or-CD11b, Rfx, Nup75, dbo, Yod1, HDAC4, CG3618, Ide,
Herc4, Duba, CG13630, atl, shep, Cdk12, FucT6, Cdc50, Sec16, Vps33B, EMC6, CG6766, nudC, FBgn0265193, RNASEK, asRNA:CR46104, Slu7, sgg, pasi2, JMJD4, phtf, TTLL5, Hyls1, mtsh, CG34208,
bigmax, Pdhb, CG8908, Not3, Fkbp12, FBgn0037010, CG34396, CCT1, CG13151, Nup153, adp, CG11638, pds5, CG1105, CG14907, CG13016, goe, Pka-R2, Snx3, HERC2, Grp170, ReepB, sofe, Sirup, CG17162,
CG1774, Cdc27, Cf2, Bx42, FANCI, mTerf5, RpS29, Efa6, ed, CG12391, Rbf2, Acyp2, CG9044, CG33111, CG8026, CG9515, Spred, Rpn13, Pfdn5, CG8405, M6, CG5757, sicily, Dap160, sau,
Rbbp5, regucalcin, AlaRS, Su(var)2-10, PGAP2, mei-218, AstA-R1, CG9795, asRNA:CR44381, gzl, ckn, Mau2, CG17681, Snx16, Z600, Brf, CG9663, mEFTs, Myo10A, AnxB9, Usp1, nopo, CG4949, Arfrp1, Stat92E,
IntS4, Cap-G, tea, GAPcenA, alphaTub84B, PDCD-5, lncRNA:CR45278, smid, aurA, SdhC, Prp38, lin-52, CG34164, CG5800, Rrp5, PIG-V, vlc, SNF4Agamma, Eato, CG6961, PolI, Piezo, und, CG10555, tor,
CG45088, Nup58, Rip11, Toll-7, tRNA:Asp-GTC-1-4, Tsp26A, CG32756, moi, Rpp20, Art7, kermit, Dh31-R, Cdep, CR31032, boi, dUTPase, jar, srl, MED6, SerRS, CG11279, Zir, TM9SF4, T3dh, Srp14,
GluProRS, mRpL4, orion, CG13501, Vml, CG14442, Arl6IP1, CG1785, Coq4, Ge-1, CG34033, Akt, CG11414, asRNA:CR45131, unk, heph, Ada2a, loco, skd, CG13177, gukh, bel, CG6415, gish, fax,
pic, CG15213, mms4, Srp19, CG8312, CG30427, snoRNA:Psi28S-3308, ocm, CG13994, cactin, RpL32, COX4, CG14712, CG7600, ND-23, CG43736, sll, ebi, Tsp86D, Haspin, Psf3, Dci, Zip102B, CCT2, snoRNA:Psi28S-1175a,
CG1789, Usp10, tkv, CG3040, ninaG, Abca3, BEAF-32, CG1142, mRpL48, Nubpl, CG7655, mge, fzy, NFAT, Boot, CtsF, CG11257, MESK2, Lpin, CG10866, SCCRO3, Caper, RpL23A, Rabex-5, c12.1,
CG43783, Tango6, PGAP1, GNBP3, FBgn0038421, CG2224, CycA, CG15784, CG17207, Sfp26Ad, Sxl, Adf1, norpA, CG32767, CG13917, RhoGAP54D, CG5254, MED27, CG9166, CG11601, l(3)L1231, CG11779, Rab39, Rok, CG7488,
PIG-Wa, COX8, CG14764, CG4975, lolal, CG33181, CG31174, CG14937, CG42699, CG8915, S6kII, CG33203, CG2061, Mlc-c, lncRNA:CR45474, FBgn0052226, Pomp, CSN6, Dcr-2, ND-15, ArgRS, CG17249, Gas41, Nup214, snoRNA:Psi28S-1232,
Dgp-1, Ip259, Dd, Trmt61, Lhr, APP-BP1, l(1)G0004, wrm1, Doa, snoRNA:Psi18S-920, Grip128, CG5250, CG5674, Pak, pre-mod(mdg4)-G, E(bx), CG12129, Dronc, CIA30, IntS8, pre-mod(mdg4)-T, mtSSB, koi, polo, sgll,
mod(mdg4), RhoGAP15B, Ent1, asRNA:CR45479, CG1703, Abp1, Hou, p120ctn, Magi, Nup54, EMC1, Snx6, Alg11, jigr1, ATPsynD, alph, Spt7, dachs, CG1824, CG2321, deltaCOP, NUCB1, HPS4, CG9304, Dmtn,
Fak, lncRNA:CR44759, ogre, Prosbeta2, Bsg, CG6299, Tnpo, Trax, tok, Ctr9, Rpt5, shot, Tomosyn, ERp44, CG11586, CG17778, CkIalpha, shg, CG45092, Snap24, CG4293, RanBPM, DCTN4-p62, Unc-76, Fam92,
VhaM9.7-b, Cks30A, tou, eIF3d1, Tapdelta, CG14995, beta-Man, Nup98-96, CG32264, MED16, lncRNA:CR45472, RpL3, NELF-B, CG18661, trbd, Cp190, CG15117, CG3918, Rif1, Lamtor1, wkd, RpS28b, Tdrd3, CG6153, kibra,
Smurf, CG2614, Baldspot, larp, eIF4B, Trf4-1, Nup205, ewg, Nubp2, lmgB, asRNA:CR44653, CG14650, Cdc37, CG16986, CG2147, Swt1, Hira, alt, C3G, snoRNA:229, wds, vsg, CG4281, Rlb1, D19B,
Arp10, Rlip, RpL6, PolG2, Usp39, CG7137, MetRS, CG4496, Mst85C, CG6443, cana, CG14903, DPCoAC, Lmpt, brat, Afti, yata, CG7646, Cdc6, eEF2, Dlip2, Atx2, Sgt1, CtsL1, CG42568,
lncRNA:CR43130, l(1)G0289, Sec13, CG7800, RpS14a, CG3224, IKKepsilon, Meics, CG3548, FBgn0259704, dock, CalpB, Deaf1, Taf11, Glg1, Tctp, Serinc, Diap2, fray, Atf3, CG17129, CG10428, CG1316, CG11563, CG32017
